Set: NC2alpha
Species: Drosophila melanogaster
Database: FlyEnrichr library GO Biological Process 2018
Set type: genes annotated to a Gene Ontology biological process

Genes (103):
312, alien, bgcn, C15, cas, CG12071, CG13287, CG1602, dac, Dis3, Dis3l2, dom, dpn, dpp, drm, dsx, e(y)3, E2f2, ebi, EcR, Edc3, edl, eIF4EHP, erm, esg,
Fmr1, foxo, Fsn, Ge-1, Gug, HDAC1, HGTX, hiw, ind, Ire1, Iswi, Kdm4A, Kdm4B, kni, Kr, kra, l(3)mbt, Lim1, lolal, LS2, Mad, mael, MBD-like, MESR4, msi,
Nab2, NC2beta, Nf-YC, Not1, Not3, numb, nvy, oc, odd, Optix, orb2, ovo, per, pgc, ph-d, ph-p, pho, Pos, pros, Rai1, Ras85D, Rcd-1, Rcd-1r, rept, rhea,
Sin3A, Six4, smg, Smr, SmydA-1, SmydA-2, SmydA-4, SmydA-5, SmydA-6, SmydA-8, SmydA-9, sna, sob, spi, spn-E, sqd, Su(H), su(Hw), su(sable), Tis11, tok, tra, Trl, tsg, tsh,
usp, Vdup1, zld
